Organism: Mus musculus
Source: Mouse Genome Informatics, Mammalian Phenotype annotations of single-gene genotypes

Genes whose perturbation gives this phenotype (2):
- Apc (APC, WNT signaling pathway regulator): Apc<tm3Mmt>/Apc<tm3Mmt> PMID:12645927
- Tpm1 (tropomyosin 1, alpha): Tpm1<em1Clo>/Tpm1<+> PMID:35243414

Phenotype: abnormal endocardial heart tube morphology
any structural anomaly of the paired, longitudinal, endothelial-lined channels formed from the cardiogenic mesoderm in embryonic development; angiogenic cell clusters (aka angioblastic cords) located in a horse-shoe shape configuration in the cardiogenic plate coalesce to form the right and left endocardial heart tubes which then fuse in cephalo-caudal direction to form a single primitive heart tube
Identifier: MP:0012700
Synonyms: abnormal embryonic heart tube morphology; abnormal endocardial tube morphology; abnormal endocardial tubes
Parent terms: is a abnormal heart development
